autosomal recessive woolly hair 3
Mus musculus, Alliance of Genome Resources disease annotations

A familial woolly hair syndrome that has material basis in homozygous or compound heterozygous mutation in the KRT24 gene on chromosome 17q21.2.

Identifier: DOID:0111574
Synonyms: ARWH3; WOOLLY HAIR, AUTOSOMAL RECESSIVE 3, WITH HYPOTRICHOSIS
Parent terms: is a hypotrichosis; is a Autosomal Recessive Woolly Hair
Evidence codes: IEA electronic annotation

Associated genes (1):
- Krt25 (keratin 25): implicated via orthology, IEA based on KRT25 (Hsa)
